Organism: Drosophila melanogaster
Source: FlyBase gene groups

Members (3):
- Larp4B (La-related protein 4B)
- Larp7 (La related protein 7)
- larp (La related protein)

Gene group: La-related proteins (LARP)
Identifier: FBgg0001642
